Organism: Schizosaccharomyces pombe
Source: PomBase single-locus phenotype annotations

Genes whose perturbation gives this phenotype (15):
- brl1 (histone H2B-K119 ubiquitin ligase complex (HULC) subunit, ubiquitin-protein ligase E3 Brl1): brl1delta (deletion, reporter gene assay) PMID:17363370
- brl2 (histone H2B-K119 ubiquitin ligase complex (HULC) subunit, ubiquitin-protein ligase E3 Brl2): brl2delta (deletion, reporter gene assay) PMID:17363370
- cut3 (condensin complex SMC subunit Smc4): cut3+ (wild_type, Overexpression, reporter gene assay) PMID:26832414
- eri1 (double-strand siRNA ribonuclease Eri1): eri1delta (deletion, cell growth assay) PMID:16797182; eri1-AA (amino_acid_mutation, Not assayed or wild type, cell growth assay) PMID:16797182
- iec1 (Ino80 complex subunit Iec1): iec1delta (deletion, quantitative PCR) PMID:37445861
- ies4 (Ino80 complex subunit Ies4): ies4delta (deletion, quantitative PCR) PMID:37445861
- lsd1 (histone demethylase SWIRM1): lsd1-ao (amino_acid_mutation, Not assayed or wild type, Chromatin immunoprecipitation experiment) PMID:32295063
- lsd2 (histone demethylase SWIRM2): lsd2-ao (amino_acid_mutation, Not assayed or wild type, Chromatin immunoprecipitation experiment) PMID:32295063
- msc1 (Swr1 complex histone demethylase subunit Msc1): msc1delta (deletion, reporter gene assay) PMID:19164572
- paf1 (RNA polymerase II-associated Paf1 complex protein): paf1delta (deletion, quantitative PCR) PMID:34731638
- rfp1 (SUMO-targeted ubiquitin-protein ligase subunit Rfp1): rfp1delta (deletion, transcript expression level) PMID:21215368
- rhp6 (ubiquitin-conjugating enzyme E2 2): rhp6delta (deletion, reporter gene assay) PMID:17363370
- shf1 (histone H2B-K119 ubiquitin ligase complex (HULC) subunit Shf1): shf1delta (deletion, reporter gene assay) PMID:17363370
- spc34 (DASH complex subunit Spc34): spc34delta (deletion, transcript expression level) PMID:21215368
- SPOM_SPBC215.06C (LYHRT family protein): SPBC215.06cdelta (deletion, transcript expression level) PMID:21215368

Further genes annotated to more specific terms (5):
- atf1 (Atf-CREB family transcription factor Atf1)
- clr3 (class 2 histone deacetylase Clr3)
- gcn5 (SAGA complex histone acetyltransferase catalytic subunit Gcn5)
- sir2 (histone deacetylase, Sirtuin family, NAD-dependent Sir2)
- ubp3 (ubiquitin hydrolase Ubp3)

Phenotype: increased chromatin silencing at centromere outer repeat
A cellular process phenotype observed in the vegetative growth phase of the life cycle in which chromatin silencing at centromere outer repeat regions is increased.
Identifier: FYPO:0006299
Synonyms: increased chromatin silencing at centromere otr; increased chromatin silencing at centromere outer repeat during vegetative growth; increased chromatin silencing at centromere outer repeat region; increased chromatin silencing at centromeric outer repeat region; increased heterochromatin silencing at centromere outer repeat region
Parent terms: is a abnormal chromatin silencing at centromere outer repeat; is a increased chromatin silencing at centromere
Child terms with annotated genes: increased chromatin silencing at centromere otr1L (1); increased establishment of chromatin silencing at centromere outer repeat region (4)
